3'-5'-DNA exonuclease activity
Saccharomyces cerevisiae S288C, Gene Ontology annotations

Catalysis of the sequential cleavage of mononucleotides from a free 3' terminus of a DNA molecule.

Identifier: GO:0008296
Synonyms: 3'-5' exodeoxyribonuclease activity; 3'-5'-exodeoxyribonuclease activity
Parent terms: is a 3'-5' exonuclease activity; is a DNA exonuclease activity, producing 5'-phosphomonoesters
Child terms with annotated genes: single-stranded DNA 3'-5' DNA exonuclease activity (6); double-stranded DNA 3'-5' DNA exonuclease activity (2)
Aspect: molecular function
Evidence codes: IBA biological aspect of ancestor; IDA direct assay; IEA electronic annotation; IMP mutant phenotype; TAS traceable author statement

Genes annotated directly (4):
- APN1 (DNA-(apurinic or apyrimidinic site) lyase APN1): enables, IDA PMID:12767225
- MRE11 (MRX complex nuclease subunit): enables, IMP PMID:22002605; TAS; IEA
- POL3 (DNA-directed DNA polymerase delta POL3): enables, IMP PMID:1648480; IBA
- YBL055C (3'-5'-exodeoxyribonuclease): enables, IDA PMID:15657035; IBA

Further genes annotated to more specific terms (7):
- POL32 (DNA polymerase delta subunit POL32)
- MIP1 (DNA-directed DNA polymerase gamma MIP1)
- APN2 (DNA-(apurinic or apyrimidinic site) lyase APN2)
- DPB4 (DNA polymerase epsilon noncatalytic subunit)
- DPB3 (DNA polymerase epsilon noncatalytic subunit)
- POL31 (DNA-directed DNA polymerase delta subunit POL31)
- POL2 (DNA polymerase epsilon catalytic subunit)
